Organism: Homo sapiens
Source: Harmonizome dataset DISEASES Text-mining Gene-Disease Association Evidence Scores
Set type: disease
Association: gene-disease associations from automated text-mining of biomedical literature
Measurement: association by text-mining

Genes (28):
GNAS, STX16, PTH, GNA15, GNA11, ADCY2, FARP2, ETV2, GHRH, D2HGDH, PRKAR1A, PRLH, HDAC4, KIF1A, TWIST2, GRB10, BMP4, PDE4D, TSHR, CAPN10, PDCD1, NR5A1, ADO, MC4R, TEF,
NOG, TRH, NR0B1

Gene set: albright's hereditary osteodystrophy
An osteochondrodysplasia that has_material_basis_in lack of responsiveness to parathyroid hormone which results_in shortening and widening of long bones of the located_in hand or located_in foot along with short stature, obesity, and rounded face. (Human Disease Ontology, DOID_0080053)
